# mmu-miR-499-5p

Organism: Mus musculus
Source: Enrichr library miRTarBase 2017
Set type: experimentally supported targets of a microRNA
Resource: http://mirtarbase.mbc.nctu.edu.tw/

Genes (17):
- Auts2 (autism susceptibility candidate 2)
- Ccnd1 (cyclin D1)
- Cramp1 (cramped chromatin regulator 1)
- Foxp2 (forkhead box P2)
- Fzd8 (frizzled class receptor 8)
- Gprc5b (G protein-coupled receptor, family C, group 5, member B)
- Mcl1 (myeloid cell leukemia sequence 1)
- Pbx2 (pre B cell leukemia homeobox 2)
- Pcdhb16 (protocadherin beta 16)
- Pknox1 (Pbx/knotted 1 homeobox)
- Ppp3ca (protein phosphatase 3, catalytic subunit, alpha isoform)
- Pten (phosphatase and tensin homolog)
- Slc9d1 (solute carrier family 9 member D1)
- Sox6 (SRY (sex determining region Y)-box 6)
- Terf2ip (telomeric repeat binding factor 2, interacting protein)
- Vegfa (vascular endothelial growth factor A)
- ZNF878
